Organism: Homo sapiens
Source: Harmonizome dataset GO Biological Process Annotations 2023
Set type: biological process
Association: gene-biological process associations from curated gene annotations
Measurement: association by literature curation

Genes (21):
BLM, CDC45, GINS1, GINS2, GINS3, GINS4, HMGA1, MCM2, MCM3, MCM4, MCM5, MCM6, MCM7, PURA, RAD51, RECQL, RECQL4, RECQL5, SSBP1, TWNK, WRN

Set: DNA unwinding involved in DNA replication
The process in which interchain hydrogen bonds between two strands of DNA are broken or 'melted', generating unpaired template strands for DNA replication. (Gene Ontology, GO_0006268)
Link: http://amigo.geneontology.org/amigo/term/GO_0006268
